Relations of Homo sapiens C10orf120 in curated interaction databases, through Pathway Commons

C10orf120 interacts with CBX6 (BioGRID) [PMID 33961781]; HAL (BioGRID) [PMID 33961781]; MEOX2 (BioGRID) [PMID 32296183]; RPL35 (IntAct/BioGRID) [PMID 30021884].